GO term: rRNA (adenine-N6-)-methyltransferase activity
Species: Drosophila melanogaster
Database: Gene Ontology annotations
Description: Catalysis of the reaction: adenosine in rRNA + S-adenosyl-L-methionine = H+ + N(6)-methyladenosine in rRNA + S-adenosyl-L-homocysteine.
Identifier: GO:0008988
Parent terms: is a N-methyltransferase activity; is a rRNA (adenine) methyltransferase activity
Aspect: molecular function
Evidence codes: IBA biological aspect of ancestor; IDA direct assay; IEA electronic annotation; ISS sequence or structural similarity

Genes annotated directly (2):
- CG12863 (uncharacterized protein): enables, IEA; ISS; IBA
- Mettl5 (Methyltransferase like 5): enables, IDA PMID:32350990; IBA
